Organism: Danio rerio
Source: Gene Ontology annotations
Aspect: biological process
Evidence codes: IEA electronic annotation

Genes annotated directly (2):
- sulf2a (sulfatase 2a): involved in, IEA
- sulf2b (sulfatase 2b): involved in, IEA

Further genes annotated to more specific terms (26):
- hs6st3b
- sgsh (N-sulfoglucosamine sulfohydrolase (sulfamidase))
- ext1c (exostoses (multiple) 1c)
- b3gat3 (beta-1,3-glucuronyltransferase 3 (glucuronosyltransferase I))
- xylt2 (xylosyltransferase II)
- ext1a (exostosin glycosyltransferase 1a)
- ext2 (exostosin glycosyltransferase 2)
- hs6st2
- ndst1b (N-deacetylase/N-sulfotransferase (heparan glucosaminyl) 1b)
- csgalnact2 (chondroitin sulfate N-acetylgalactosaminyltransferase 2)
- hs3st1 (heparan sulfate-glucosamine 3-sulfotransferase 1)
- csgalnact1a (chondroitin sulfate N-acetylgalactosaminyltransferase 1a)
- hs6st3a
- glceb (glucuronic acid epimerase b)
- ext1b (exostosin glycosyltransferase 1b)
- uxs1 (UDP-glucuronate decarboxylase 1)
- hs3st1l1
- gnsb (glucosamine (N-acetyl)-6-sulfatase (Sanfilippo disease IIID), b)
- ndst1a (N-deacetylase/N-sulfotransferase (heparan glucosaminyl) 1a)
- hs6st1a
- gusb (glucuronidase, beta)
- ndst2a (N-deacetylase/N-sulfotransferase (heparan glucosaminyl) 2a)
- extl3 (exostosin like glycosyltransferase 3)
- hs6st1b
- b4galt7 (beta-1,4-galactosyltransferase 7)
- hs2st1b

GO term: heparan sulfate proteoglycan metabolic process
The chemical reactions and pathways involving heparan sulfate proteoglycans, which consist of a core protein linked to a heparan sulfate glycosaminoglycan. The heparan sulfate chain is composed of the repeating disaccharide unit beta-(1,4)-N-acetyl-D-glucosamine-alpha-(1,4)-hexuronic acid, the former being either sulfated or deacetylated on its amino group as well as sulfated on one of its hydroxyl groups, and the latter being a mixture of sulfated and nonsulfated D-glucuronic and L-iduronic acids.
Identifier: GO:0030201
Synonyms: heparan sulfate proteoglycan metabolism; heparan sulphate proteoglycan metabolic process; heparan sulphate proteoglycan metabolism
Parent terms: is a proteoglycan metabolic process
Child terms with annotated genes: heparan sulfate proteoglycan biosynthetic process (23); heparan sulfate proteoglycan catabolic process (4)
